Organism: Mus musculus
Source: Mouse Genome Informatics, Mammalian Phenotype annotations of single-gene genotypes

Genes whose perturbation gives this phenotype (1):
- Fgfr2 (fibroblast growth factor receptor 2): Fgfr2<svs>/Fgfr2<svs> PMID:12666202

Phenotype: abnormal seminal vesicle muscle layer morphology
any structural anomaly of the thick muscular layer of the seminal vesicle consisting of an inner circular and outer longitudinal layer of smooth muscle which contracts during the emission phase of ejaculation to expel seminal vesicle fluid into the prostatic urethra
Identifier: MP:0013904
Synonyms: abnormal muscular coat of seminal gland morphology; abnormal muscular layer of seminal gland morphology; abnormal seminal vesicle muscular coat morphology
Parent terms: is a abnormal seminal vesicle morphology
